# Amino acids measurement

Organism: Homo sapiens
Source: Enrichr library DisGeNET
Set type: genes associated with a disease
Resource: https://www.disgenet.org

Genes (25):
SHROOM3 KLKB1 GCKR PRKAG2 CENPN NDRG2 LTA4H PRODH SLC38A4 SERPINA1 DGCR5 CPS1 ANKH HOGA1 GLS2 CCDC38 PSPH SLC16A10 SEMA5A G6PC2 PAH BCAS3 SLC13A5 TXNL4B PHGDH
